sepiapterin reductase (NADP+) activity
Rattus norvegicus, Gene Ontology annotations

Catalysis of the reactions: 7,8-dihydrobiopterin + NADP+ = sepiapterin + NADPH + H+ and (6R)-L-erythro-5,6,7,8-tetrahydrobiopterin + 2 NADP+ = 6-pyruvoyl-5,6,7,8-tetrahydropterin + 2 H+ + 2 NADPH.

Identifier: GO:0004757
Parent terms: is a oxidoreductase activity, acting on the CH-OH group of donors, NAD or NADP as acceptor
Aspect: molecular function
Evidence codes: IBA biological aspect of ancestor; IDA direct assay; IEA electronic annotation; ISO sequence orthology; TAS traceable author statement

Genes annotated directly (1):
- Spr (sepiapterin reductase): enables, IDA PMID:10350607; IDA PMID:2179471; IDA PMID:2201030; TAS PMID:2201030; 3 more
